defense response to Gram-positive bacterium
Mus musculus, Gene Ontology annotations

Reactions triggered in response to the presence of a Gram-positive bacterium that act to protect the cell or organism.

Identifier: GO:0050830
Synonyms: defence response to Gram-positive bacteria; defence response to Gram-positive bacterium; defense response to Gram-positive bacteria
Parent terms: is a defense response to bacterium
Child terms with annotated genes: neutrophil-mediated killing of gram-positive bacterium (3)
Aspect: biological process
Evidence codes: IBA biological aspect of ancestor; IDA direct assay; IEA electronic annotation; IGI genetic interaction; IMP mutant phenotype; ISO sequence orthology; ISS sequence or structural similarity

Genes annotated directly (78):
- Abcc1 (ATP-binding cassette, sub-family C member 1): acts upstream of or within, IMP (occurs in lung) PMID:11238654
- Acp5 (acid phosphatase 5, tartrate resistant): acts upstream of or within, IMP PMID:11168643
- C5ar1 (complement component 5a receptor 1): acts upstream of or within, IMP PMID:17114491
- Camp (cathelicidin antimicrobial peptide): acts upstream of or within, IMP PMID:16177355 | involved in, IMP (occurs in zone of skin) PMID:17012259; IBA; ISO; IEA
- Card9 (caspase recruitment domain family, member 9): acts upstream of or within, IMP PMID:17187069
- Casp4 (caspase 4, apoptosis-related cysteine peptidase): involved in, IDA PMID:30392956
- Cd36 (CD36 molecule): acts upstream of or within, IMP PMID:15690042; IMP PMID:16061696
- Ctsg (cathepsin G): acts upstream of or within, IMP PMID:11907569 | involved in, ISS; IEA; ISO
- Defa1 (defensin, alpha 1): acts upstream of or within, IGI with Defa2 PMID:11248802; IGI with Defa3 PMID:11248802; IGI with Defa6 PMID:11248802 | involved in, IBA; ISO
- Defa2 (defensin, alpha, 2): acts upstream of or within, IGI with Defa1 PMID:11248802; IGI with Defa3 PMID:11248802; IGI with Defa6 PMID:11248802 | involved in, IBA; ISO
- Defa3 (defensin, alpha, 3): acts upstream of or within, IGI with Defa1 PMID:11248802; IGI with Defa2 PMID:11248802; IGI with Defa6 PMID:11248802 | involved in, IBA; ISO
- Defb1 (defensin beta 1): involved in, ISS; IBA; ISO
- Defb4 (defensin beta 4): involved in, IDA PMID:20068036
- Defb8 (defensin beta 8): involved in, IMP
- Dmbt1 (deleted in malignant brain tumors 1): involved in, IDA PMID:12884308; IBA; ISO
- Epha2 (Eph receptor A2): acts upstream of or within, IMP PMID:19443703
- Fau (FAU ubiquitin like and ribosomal protein S30 fusion): involved in, IDA PMID:10496312; IEA; ISO
- Fgr (FGR proto-oncogene, Src family tyrosine kinase): acts upstream of or within, IGI with Hck PMID:8125254 | involved in, IMP PMID:8125254
- Gbp10 (guanylate-binding protein 10): acts upstream of or within, IDA PMID:18025219; IMP PMID:21551061
- Gbp2 (guanylate binding protein 2): acts upstream of or within, IDA PMID:18025219 | involved in, IBA
- Gbp2b (guanylate binding protein 2b): acts upstream of or within, IDA PMID:18025219; IMP PMID:21551061 | involved in, IBA
- Gbp3 (guanylate binding protein 3): acts upstream of or within, IDA PMID:18025219 | involved in, IBA
- Gbp6 (guanylate binding protein 6): acts upstream of or within, IDA PMID:18025219; IMP PMID:21551061 | involved in, IBA
- Gbp7 (guanylate binding protein 7): acts upstream of or within, IDA PMID:18025219 | involved in, IBA
- Gbp9 (guanylate-binding protein 9): acts upstream of or within, IDA PMID:18025219
- Gsdmd (gasdermin D): involved in, IDA PMID:27383986
- Havcr2 (hepatitis A virus cellular receptor 2): involved in, IMP PMID:24567532
- Hck (Hck proto-oncogene, Src family tyrosine kinase): acts upstream of or within, IGI with Fgr PMID:8125254
- Ifng (interferon gamma): acts upstream of or within, IMP (occurs in natural killer cell; occurs in lung) PMID:30248149
- Il12a (interleukin 12a): involved in, IEA
- Il17a (interleukin 17A): involved in, IMP PMID:19144317; IDA PMID:20364087; IEA
- Il17f (interleukin 17F): involved in, IMP PMID:19144317; IEA
- Il18 (interleukin 18): involved in, IDA PMID:30392956
- Il27ra (interleukin 27 receptor, alpha): acts upstream of or within, IMP PMID:11057672
- Il7r (interleukin 7 receptor): involved in, IMP PMID:20364087
- Klrk1 (killer cell lectin-like receptor subfamily K, member 1): acts upstream of or within, IDA PMID:14764662
- Krt6a (keratin 6A): involved in, IMP PMID:23006328
- Lbp (lipopolysaccharide binding protein): involved in, IMP PMID:12932360; IBA; IEA; ISO
- Lta (lymphotoxin A): acts upstream of or within, IGI with Tnf PMID:9834074
- Lyg2 (lysozyme G-like 2): involved in, IBA; IEA; ISO
- Lyz1 (lysozyme 1): involved in, IDA PMID:14977423; IBA; ISO
- Lyz2 (lysozyme 2): involved in, IDA PMID:14977423; IBA; ISO
- Mbl1 (mannose-binding lectin (protein A) 1): acts upstream of or within, IGI with Mbl2 PMID:15148336
- Mbl2 (mannose-binding lectin (protein C) 2): acts upstream of or within, IGI with Mbl1 PMID:15148336; ISO
- Mmp7 (matrix metallopeptidase 7): acts upstream of or within, IMP PMID:11248802
- Mpeg1 (macrophage expressed gene 1): involved in, IMP PMID:23257510; ISO
- Myd88 (myeloid differentiation primary response gene 88): acts upstream of or within, IMP PMID:11067888 | involved in, IMP PMID:17635956; IBA
- Myo1f (myosin IF): acts upstream of or within, IMP PMID:17023661
- Ncf1 (neutrophil cytosolic factor 1): acts upstream of or within, IMP PMID:11907569
- Nlrp3 (NLR family, pyrin domain containing 3): involved in, IMP PMID:27374331
- Nlrp6 (NLR family, pyrin domain containing 6): involved in, IDA PMID:30392956; IEA; ISO
- Nod1 (nucleotide-binding oligomerization domain containing 1): acts upstream of or within, IGI with Nod2 PMID:18261938; IMP PMID:18261938
- Nod2 (nucleotide-binding oligomerization domain containing 2): acts upstream of or within, IMP PMID:15692051; IGI with Nod1 PMID:18261938; IMP PMID:18261938; IMP PMID:19139201
- P2rx7 (purinergic receptor P2X, ligand-gated ion channel, 7): acts upstream of or within, IMP PMID:11544318
- Pglyrp1 (peptidoglycan recognition protein 1): involved in, IBA; IEA; ISO
- Pglyrp2 (peptidoglycan recognition protein 2): involved in, ISS; IBA; IEA; ISO
- Pglyrp3 (peptidoglycan recognition protein 3): involved in, IBA; IEA; ISO
- Pld1 (phospholipase D1): acts upstream of or within, IMP PMID:11544318
- Ppp1r11 (protein phosphatase 1, regulatory inhibitor subunit 11): involved in, IMP PMID:27805901
- Pycard (PYD and CARD domain containing): acts upstream of or within, IMP (occurs in lung) PMID:30248149
- Reg3b (regenerating islet-derived 3 beta): involved in, IDA PMID:21694778
- Reg3g (regenerating islet-derived 3 gamma): involved in, IDA PMID:16931762; IMP PMID:17635956; IDA PMID:23401489
- Ripk2 (receptor (TNFRSF)-interacting serine-threonine kinase 2): acts upstream of or within, IMP PMID:11894097; IMP PMID:11894098; IMP PMID:18261938
- Rnase6 (ribonuclease, RNase A family, 6): involved in, IDA PMID:25075772; IBA; ISO
- Scd1 (stearoyl-Coenzyme A desaturase 1): acts upstream of or within, IMP PMID:16040962
- Seh1l (SEH1-like (S. cerevisiae): acts upstream of or within, IMP PMID:20824097
- Sprr2a1 (small proline-rich protein 2A1): involved in, IDA PMID:34735226
- Sprr2a3 (small proline-rich protein 2A3): involved in, IDA PMID:34735226
- Ssc5d (scavenger receptor cysteine rich family, 5 domains): involved in, IDA PMID:21217009
- Tbk1 (TANK-binding kinase 1): acts upstream of or within, IMP PMID:15661922
- Tirap (toll-interleukin 1 receptor (TIR) domain-containing adaptor protein): acts upstream of or within, IMP PMID:15690042
- Tlr2 (toll-like receptor 2): acts upstream of or within, IMP PMID:11067888; IMP PMID:15690042; IMP PMID:19139201 | involved in, ISO
- Tnf (tumor necrosis factor): acts upstream of or within, IGI with Lta PMID:9834074
- Tnfaip8 (tumor necrosis factor, alpha-induced protein 8): acts upstream of or within, IMP PMID:20824097
- Tnfrsf14 (tumor necrosis factor receptor superfamily, member 14 (herpesvirus entry mediator)): acts upstream of or within, IMP PMID:22801499 | involved in, IBA
- Tnfsf8 (tumor necrosis factor (ligand) superfamily, member 8): acts upstream of or within, IMP PMID:16177108
- Trav18 (T cell receptor alpha variable 18): involved in, IEA
- Zg16 (zymogen granule protein 16): acts upstream of or within, IMP PMID:27849619

Genes annotated directly: involved in, IEA; ISO (9):
Adam17, Defb19, Defb42, Drosha, Gpr15lg, Il1b, Pla2g1b, Rarres2, Romo1

Genes annotated directly: involved in, IBA; ISO (29):
- Ang4 (angiogenin, ribonuclease A family, member 4)
- Defa14 (defensin, alpha, 14)
- Defa5 (defensin, alpha, 5)
- Defa26 (defensin, alpha, 26)
- Pglyrp4 (peptidoglycan recognition protein 4)
- Defa11 (defensin, alpha, 11)
- Hamp2 (hepcidin antimicrobial peptide 2)
- Defa10 (defensin, alpha, 10)
- Defa40 (defensin, alpha, 40)
- Defa16 (defensin, alpha, 16)
- Defa17 (defensin, alpha, 17)
- Defa13 (defensin, alpha, 13)
- Ang (angiogenin, ribonuclease, RNase A family, 5)
- Ang5 (angiogenin, ribonuclease A family, member 5)
- Defa30 (defensin, alpha, 30)
- Defa31 (defensin, alpha, 31)
- Defa23 (defensin, alpha, 23)
- Defa15 (defensin, alpha, 15)
- Defa8 (defensin, alpha, 8)
- Defa34 (defensin, alpha, 34)
- Defa9 (defensin, alpha, 9)
- Defa24 (defensin, alpha, 24)
- Ang6 (angiogenin, ribonuclease A family, member 6)
- Defa28 (defensin, alpha, 28)
- Hamp (hepcidin antimicrobial peptide)
- Defa25 (defensin, alpha, 25)
- Ang3 (angiogenin, ribonuclease A family, member 3)
- Ang2 (angiogenin, ribonuclease A family, member 2)
- Defa7 (defensin, alpha, 7)

Genes annotated directly: involved in, IBA (37):
Ear1, Ear4, Ear3, Defa21, Defb37, Defb2, Defb39, Ear2, Rnase1, Defb9, Defa12, Rnase12, Ear6, Defb38, Gbp4, Defa-rs2, Rnase2b, Rnase9, Ear10, Defa-rs10, Lalba, Lyg1, Defa29, Rnase11, Rnase13,
Defa22, Defb10, Defa41, Defa4, Defb11, Defa35, Rnase4, Defb40, Ear14, Defa-rs12, Defa20, Rnase10

Genes annotated directly: involved in, ISO (14):
Adm App B2m Defa27 Defb20 Defb21 H2bc21 Ltf Lyz3 Npy Pfpl Rpl39 Tac1 Vip

Genes annotated directly: involved in, ISS; IEA; ISO (4):
Chga, Hmgb2, Mr1, Stab2

Shown not to apply (1):
- Mpo (myeloperoxidase): acts upstream of or within, IMP PMID:10085024
